Organism: Macaca mulatta
Source: Gene Ontology annotations
Aspect: biological process
Evidence codes: IBA biological aspect of ancestor

Genes annotated directly (1):
- ERH (ERH mRNA splicing and mitosis factor): involved in, IBA

Further genes annotated to more specific terms (2):
- PARN (poly(A)-specific ribonuclease)
- PNLDC1 (PARN like ribonuclease domain containing exonuclease 1)

GO term: regulatory ncRNA 3'-end processing
Any process involved in forming the mature 3' end of a regulatory non-coding RNA molecule.
Identifier: GO:0043628
Parent terms: is a RNA 3'-end processing; is a regulatory ncRNA processing
Child terms with annotated genes: priRNA 3'-end processing (2); siRNA 3'-end processing (2)
